# FLI1 (Fli-1 proto-oncogene, ETS transcription factor) (part 1 of 7)

Organism: Homo sapiens
Source: UniBind robust binding sites
Method: ChIP-seq peaks with a well-placed motif match, within 1000 bases of a transcription start site; from most of the collection's experiments

Genes with a site, most supported first (17755):
AURKAIP1, MIB2, AL691432.2, MORN1, RER1, LZIC, NMNAT1, AL357140.2, NECAP2, SYF2, AL031432.4, MED18, TAF12, ENSG00000229388, ADPRS, YRDC, C1orf122, MTF1, AKIRIN1, CAP1, ZMPSTE24, ENSG00000259943, DYNLT4, BTBD19, ENSG00000290041,
LOC101926907, TM2D1, ITGB3BP, EFCAB7, MIER1, ANKRD13C, ANKRD13C-DT, ENSG00000223745, DR1, DNTTIP2, PRMT6, TAF13, AL356488.2, SCARNA2, MRPS21, LYSMD1, ENSG00000163156, TPM3, ETV3, NUF2, RGS5, LOC127814295, FIRRM, METTL18, SMG7,
SMG7-AS1, SNRPE, TTC13, ARV1, TSNAX, TSNAX-DT, TSNAX-DISC1, ENSG00000287856, PRPF18, ITGB1-DT, HNRNPF, AL133551.1, MINPP1, MIR4678, ENSG00000286445, ATAD1, CFL1P1, STAMBPL1, FAS, CPEB3, MARCHF5, NOC3L, TM9SF3, EDRF1, EDRF1-DT,
AL158835.2, TUBGCP2, ZNF511, ZNF511-PRAP1, SIRT3, PSMD13, TSPAN4, TSSC4, RAG1, TRAF6, ENSG00000280331, KBTBD4, NDUFS3, CPSF7, SDHAF2, ENSG00000256591, B3GAT3, SYVN1, MAP3K11, C11orf24, LOC105369363, RNF121, XNDC1N, XNDC1N-ZNF705EP-ALG1L9P, INTS4,
FAM76B, CEP57, MTMR2, PAFAH1B2, ENSG00000254678, ARHGEF12, ESAM-AS1, ROBO3, KDM5A, CCDC77, CRACR2A, ENSG00000283138, ING4, AC125494.1, COPS7A, AC125494.3, ENSG00000288814, ALG10, SENP1, PFKM, CCNT1, ATG101, TBC1D15, APPL2, AC078874.1,
CORO1C, ALKBH2, KCTD10, UBE3B, ARPC3, VPS37B, GTF2H3, EIF2B1, SFSWAP, PXMP2, POLE, ENSG00000256632, POMP, ENSG00000289569, HMGB1, USPL1, MRPS31, SLC25A15, MIR3613, TRIM13, NEK3, MRPS31P5, SPRY2, ERCC5, CHAMP1,
PPP2R3C, PRORP, ENSG00000258790, KLHDC2, MAPK1IP1L, ZNF410, ENSG00000279140, NOP10, NUTM1, AQR, ENSG00000251161, SNAP23, SERINC4, HYPK, LINC03065, ADAM10, ENSG00000286897, TPM1, ENSG00000259498, THAP10, LRRC49, BBS4, HIGD2B, SNUPN, DET1,
ENSG00000173867, WDR24, Z92544.2, MAPK8IP3, TBL3, ENSG00000277602, KCTD5, ENSG00000279901, TIGD7, ZNF75A, MIR762HG, MIR4519, ZNF668, ZNF646, RUSF1, RUSF1-DT, POLR2C, FBXL9P, TMEM208, NUTF2, DDX19B, ENSG00000260537, TXNDC17, KIAA0753, LOC122526780,
PHF23, POLDIP2, VMA12, ENSG00000258924, GOSR1, AP2B1, DHX8, GOSR2, ENSG00000261886, ENSG00000262633, ENSG00000262879, KPNB1, KPNB1-DT, LRRC46, MRPL10, MRPS23, USP32, CYB561, JMJD6, METTL23, SEC14L1, SNHG20, SCARNA16, MIR6516, PGS1,
ENDOV, RNF213-AS1, AC120024.1, P4HB, ARHGDIA, YES1, MYL12A, AP005329.3, MPPE1, AP001269.4, LDLRAD4, SNRPD1, AC011731.1, SS18, RMP24, ENSG00000278986, ARK2N, C18orf32, AC100778.3, MIR1539, SCAMP4, ENSG00000288906, GNA15-DT, SIRT6, ANKRD24,
SEMA6B, ZNF561, ZNF561-AS1, ICAM1, MIR27A, MIR23A, MIR24-2, ADGRE3, ZNF333, C19orf44, CALR3, F2RL3, REX1BD, TSSK6, NDUFA13, ENSG00000258674, ZNF875, ZNF780A, AC005614.1, ENSG00000269749, RPS19, PRKD2, LOC124904731, CCDC9, AC008532.1,
VRK3, ZNF473, NR1H2, ZNF460, ZNF460-AS1, ERVK3-1, ZNF497, ENSG00000252211, ENSG00000268230, ENSG00000269054, ZBTB45, NOL10, RN7SL832P, SLC30A6, SLC30A6-DT, BIRC6, ACYP2, TPRKB, MRPL53, UNC50, COA5, LIMS1, ENSG00000287165, WASH2P, SLC35F5,
ACTR3, AC110769.2, DDX18, MARCHF7, AC009961.1, PPIG, NFE2L2, AC079305.1, STAT1, HSPD1, NIF3L1, PPIL3, NDUFS1, EEF1B2, ARPC2, ASB1, AC016999.1, COPS9, MTERF4, ENSG00000289253, FKBP1A, ENSG00000274322, MIR6869, SNRPB, IDH3B,
ENSG00000228293, TMEM230, Y_RNA, XKR7, AAR2, SNHG17, SNHG11, STK4, STK4-DT, STX16, STX16-NPEPL1, ADRM1, CFAP298, CFAP298-TCP10L, MORC3, AP000692.2, HLCS, BRWD1, ENSG00000255568, BCL2L13, UFD1, CDC45, SNRPD3, GUCD1, GGT1,
SNU13, C22orf46P, MIR3667HG, THUMPD3, AC026191.1, IL17RE, RBSN, ENSG00000289750, RPL15, NKIRAS1, TGFBR2, ENSG00000284669, ULK4, NBEAL2, KIF9, KLHL18, MIR5193, ENSG00000174840, AC092418.2, PSMD6, SUCLG2-DT, SENP7, ARHGAP31, ISY1, ISY1-RAB43,
ENSG00000288996, ATR, U2SURP, U2SURP-AS1, ENSG00000290079, ZMAT3, KLHL6, NCBP2, NCBP2AS2, LRCH3, SH3BP2, CEP135, EXOC1-AS1, ANKRD17, ANKRD17-DT, RCHY1, THAP6, CCNI, ENSG00000289496, PLAC8, ENSG00000151611, FBXW7, MIR4453HG, MIR4453, ZNF622,
ENSG00000289112, GOLPH3, ENSG00000272086, SUB1, RAD1, BRIX1, PRKAA1, ENSG00000288911, RPL37, TMEM267, AC114956.3, SMIM15, ENSG00000251279, NSA2, GFM2, COX7C, AC123595.1, AC123595.2, RFESD, AC104123.1, WDR36, AC008572.1, RAD50, GRPEL2, ENSG00000285736,
CSNK1A1, RPS14, LINC01366, DBN1, EXOC2, ENSG00000271727, RIPK1, ENSG00000272277, TMEM14B, TMEM14B-DT, ENSG00000272162, ABT1, AL121944.1, SNRPC, C6orf89, TOMM6, RPF2, TBPL1, LOC128092253, LOC124900217, PEX3, ADAT2, RNA5SP221, PLEKHG1, SFT2D1,
LOC100289495, PDCD2, GPR146, INTS1, PSMG3, ZNF12, ENSG00000196295, GARS1, LSM5, KBTBD2, ELMO1, COA1, DBNL, ENSG00000288746, NUDCD3, PURB, AC004854.2, FASTKD4, RABGEF1, AC027644.3, TMEM248, NSUN5, SDHAF3, ZNF394, ZNF655,
ENSG00000272647, DNAJC2, PSMC2, RINT1, WASL, WASL-DT, TNPO3, TPI1P2, CYREN, STMP1, MRPS33, SSPOP, LINC01003, DLC1, CCAR2, UBXN8, THAP1, ENSG00000286837, RNU6ATAC32P, VIRMA, VIRMA-DT, KLF10, DSCC1, LOC101927588, NDUFB9,
TATDN1, MINCR, EXOSC4, AC109322.1, ENSG00000290230, ZNF7, COMMD5, CAAP1, NFX1, TRPM6, IPPK, ENSG00000289031, MIRLET7A1HG, ERCC6L2-AS1, ERCC6L2, TEX10, RGS3, FBXW2, B3GALT9, GSN, URM1, ASB6, NUP214, SURF6, AL669970.2,
PMPCA, ENTR1, AP1S2, MRPL20, SSU72, SSU72-AS1, GNB1, LRRC47, PARK7, ENO1, ENO1-AS1, MUL1, DDOST, ECE1, CDC42, ENSG00000285752, GALE, DHDDS, TMEM222, TXLNA, EIF3I, TMEM234, SF3A3, ZNF684, EBNA1BP2,
CFAP57, MIR6733, KTI12, AL445685.1, ENSG00000285839, DNAI4, ENSG00000289394, ZZZ3, USP33, MTF2, SLC35A3, AC118553.1, ENSG00000283761, TRMT13, SASS6, EXTL2, SLC25A24, AL359258.2, ENSG00000280186, GNAI3, ENSG00000290117, AMPD2, LRIF1, AL360270.3, ST7L,
CAPZA1, SEC22B, MCL1, SETDB1, VPS72, ZNF687, ZNF687-AS1, POGZ, MRPL9, OAZ3, S100A2, CRTC2, RPS27, IL6R, SSR2, LOC105371729, TMEM79, SMG5, ENSG00000289593, BCAN-AS2, MRPL24, IFI16, PIGM, COPA, NCSTN,
PFDN2, NIT1, AL592295.4, AL592295.5, TMCO1, ENSG00000224358, SCYL3, KLHL20, TOR1AIP1, AL353708.3, RNPEP, CD34, C1orf74, RRP15, FBXO28, ENSG00000289962, ACBD3, COQ8A, SNAP47, JMJD4, SPRTN, EXOC8, DISC1, COA6, COA6-AS1,
ENSG00000258082, ZNF669, ENSG00000227671, ENSG00000290683, SH3BP5L, MIR3124, WDR37, FBH1, ANKRD16, TAF3, MINDY3, NSUN6, ACBD5, AL160291.1, ITGB1, ENSG00000226808, ECD, FAM149B1, ZSWIM8, ANXA11, CH25H, HHEX, EXOC6, FRA10AC1, ENTPD1-AS1,
HIF1AN, ARMH3, NFKB2, PDCD11, ATP5MK, ZDHHC6, VTI1A, NHLRC2, DCLRE1A, ATE1, ENSG00000226864, C10orf88, GLRX3, MTG1, TAF10, TRIM66, RPL27A, IPO7, CTR9, HPS5, GTF2H1, TSG101, ENSG00000289499, SVIP, AC006299.1,
KIF18A, METTL15, DNAJC24, DCDC1, TRIM44, ALKBH3, ENSG00000246250, ZNF408, ARHGAP1, SELENOH, ENSG00000254732, VPS37C, TMEM216, TMEM258, FEN1, MIR611, ENSG00000289562, TUT1, ENSG00000255508, TMEM179B, AP001160.3, TMEM223, MIR6514, COX8A, ENSG00000256100,
FERMT3, CDCA5, ZFPL1, VPS51, ENSG00000289883, ZNRD2, ENSG00000260233, KAT5, SART1, BANF1, EIF1AD, RIN1, ANKRD13D, POLD4, AP003419.2, IGHMBP2, MRPL21, LTO1, CTTN, ENSG00000246889, FCHSD2, ENSG00000255326, THAP12, GVQW3, LRRC32,
ANKRD42, ANKRD42-DT, CCDC90B, ENSG00000255234, MED17, PANX1, PIH1D2, NKAPD1, TIMM8B, SDHD, ENSG00000255292, BUD13, BUD13-DT, UBE4A, RPS25, TRAPPC4, ENSG00000283704, FYRD1, FOXRED1, SRPRA, TIRAP, FLI1, NINJ2, NCAPD2, MRPL51,
C12orf57, RNU7-1, U47924.2, EMG1, PHB2, ENSG00000290146, RIMKLB, RNU7-60P, ETV6, PYROXD1, CAPRIN2, LINC00941, AC010198.1, ALG10B, CPNE8, SLC38A4-AS1, ARF3, ENSG00000272822, PRKAG1, ENSG00000258017, TMBIM6, NCKAP5L, BCDIN3D-AS1, BCDIN3D, CERS5,
TNS2, ENSG00000257477, RPS26, AC034102.3, ZC3H10, ARHGAP9, MARS1, RXYLT1, XPOT, TMBIM4, ENSG00000228144, KRR1, ZDHHC17, ENSG00000257489, GOLGA2P5, ACTR6, UQCC6, GIT2, ATXN2, ATXN2-AS, BRAP, ACAD10, FBXW8, PRKAB1, PRKAB1-AS1,
DYNLL1, SRSF9, ANAPC5, ENSG00000286586, CFAP251, VPS33A, ENSG00000256861, KMT5A, SNRNP35, DDX55, EP400, GOLGA3, IL17D, AL161772.1, MIPEP, PCOTH, NUP58, AL590787.1, ALOX5AP, ALG5, ENSG00000230731, TPT1, ENSG00000170919, COG3, SUCLA2,
NUDT15, THSD1, TGDS, RAP2A, AL442067.3, TM9SF2, LIG4, ABHD13, NAXD, NAXD-AS1, ARHGEF7, AL353704.1, ENSG00000259130, TOX4, RAB2B, TRAV14DV4, MRPL52, IPO4, AL136295.17, TINF2, ENSG00000289979, SCFD1, TRAPPC6B, KLHL28, TOGARAM1,
ARF6, GMFB, ARID4A, PSMA3-AS1, ATP6V1D, EIF2S1, SRSF5, MIDEAS, PTGR2, ENSG00000258653, DLST, AHSA1, VIPAS39, SPTLC2, ADCK1, UBR7, GON7, EIF5, ENSG00000291313, ATP5MJ, FSIP1, LOC105370941, INAFM2, SPG11, SPPL2A,
ENSG00000273674, AP4E1, ARPP19, POLR2M, SNX1, PDCD7, RAB11A, ZWILCH, RPL4, STOML1, UBL7, UBL7-DT, COMMD4, FBXO22, ST20-MTHFS, ENSG00000288604, RPS17, ENSG00000278013, ENSG00000284803, SNHG21, AC105339.6, BTBD1, MIR4515, WDR73, SEC11A,
FANCI, ANPEP, AP3S2, AC106028.2, AC106028.4, CHD2, MIR3175, TM2D3, ENSG00000289028, TSR3, GNPTG, UQCC4, MRPS34, EME2, TRAF7, SNORD60, SNHG19, ENSG00000281010, ENSG00000215154, LOC652276, LINC00921, ENSG00000290183, ZNF263, ATF7IP2, ERI2,
METTL9, RRN3P1, UBFD1, EARS2, NDUFAB1, NSMCE1, NSMCE1-DT, SH2B1, TUFM, AC133550.3, HIRIP3, INO80E, ALDOA, AC093512.1, PPP4C, CD2BP2, ENSG00000260219, SRCAP, SRCAP-AS1, ARMC5, CHD9, ENSG00000288801, ARL2BP, CFAP20, ENSG00000260927,
SETD6, ENSG00000289004, GOT2, ENSG00000245768, ENSG00000260851, CIAO2B, CES2, E2F4, CENPT, PLA2G15, NIP7, COG8, TERF2, CYB5B, NFAT5, MIR1538, DDX19A, DDX19A-DT, COG4, SF3B3, IST1, DHX38, TXNL4B, PSMD7, PSMD7-DT,
MON1B, TAF1C, KLHDC4, ENSG00000260498, ZC3H18, ENSG00000289151, CBFA2T3, ZNF276, MYO1C, WDR81, OVCA2, AC090617.10, ZZEF1, CYB5D2, SPAG7, AC004771.4, WRAP53, PER1, AC135178.4, KRABD2, RPL26, ENSG00000263809, ENSG00000288750, COX10, COX10-DT,
TEFM, UTP6, ZNF207, MIR632, CCL2, PEX12, PIGW, MYO19, SYNRG, ODAD4, STAT5B, STAT5A, STAT3, VPS25, RPL27, ETV4, TBKBP1, UBE2Z, ENSG00000248278, SNF8, ENSG00000289021, LRRC59, NME1-NME2, NME1, CLTC,
AC091271.1, DCAF7, ENSG00000288894, ICAM2, TEX2, POLG2, DDX5, CEP95, GNA13, NOL11, RPL38, MRPL58, CASKIN2, H3-3B, WBP2, SEPTIN9, SLC38A10, AC139530.1, ENSG00000262660, MRPL12, ASPSCR1, AP000894.4, MYL12B, MYL12-AS1, CHMP1B,
SEH1L, RNMT, MIMS1, ZNF397, ELP2, SLC39A6, ENSG00000288917, SIGLEC15, ATP5F1A, HDHD2, ME2, TMX3, CNDP2, SBNO2, RPS15, AC012615.1, ADAT3, FZR1, AC011498.1, DPP9, CATSPERD, LONP1, ZNF121, FBXL12, ICAM3,
CDC37, MIR1181, PRKCSH, ODAD3, ENSG00000196826, ZNF564, LYL1, IER2, C19orf53, AC008686.1, TPM4, FAM32A, AP1M1, AC020911.3, SLC35E1, LOC105372295, MRPL34, GDF15, UBA52, ENSG00000064489, RFXANK, ENSG00000213999, BORCS8, DPY19L3, DPY19L3-DT,
NUDT19, ENSG00000267475, GPATCH1, ENSG00000289378, UBA2, LOC124904695, SDHAF1, ALKBH6, ENSG00000248101, LOC101927572, ZNF529, ZNF529-AS1, MAP4K1, PLEKHG2, RPS16, ZNF546, COQ8B, EGLN2, HNRNPUL1, ARHGEF1, ZNF180, CALM3, PPP5D1P, CARD8, ODAD1,
CYTH2, LOC105372430, PRRG2, NOSIP, PNKP, ZNF175, ENSG00000289967, AC010327.5, AC010327.7, RPL28, ZNF581, U2AF2, EPN1, AC008735.2, ZNF787, ZNF549, ZNF550, SLC27A5, CHMP2A, TRAPPC12, RNASEH1, RNASEH1-DT, ENSG00000286905, RPS7, LOC124907726,
ADAM17, ENSG00000271855, PDIA6, PUM2, HS1BP3, LDAH, ATAD2B, UBXN2A, GTF3C2, GTF3C2-AS2, PPM1G, SPAST, HNRNPLL, PRKCE, FOXN2, LOC105374593, ERLEC1, ENSG00000115239, PSME4, ENSG00000289065, PPP4R3B-DT, PPP4R3B, ACTR2, ENSG00000273763, DGUOK,
ENSG00000257800, USP39, C2orf68, ZNF514, ZNF2, ENSG00000289685, SNRNP200, KANSL3, TSGA10, LIPT1, ENSG00000273155, CHCHD5, INSIG2, RALB, CLASP1, NIFK-AS1, UGGT1, ENSG00000289982, VMA22, IMP4, STAM2, AC079790.2, GPD2, ACVR1, UPP2,
TANK, ENSG00000224467, METTL5, MTX2, RBM45, HIBCH, GLS, AC005540.1, DNAH7, SF3B1, HSPE1, HSPE1-MOB4, MOB4, CFLAR, STRADB, TRAK2, RNF25, STK36, FEV, STK16, GLB1L, MIR153-1, STK11IP, TRIP12, FBXO36,
SP140L, COPS7B, EIF4E2, TIGD1, MIR5001, INPP5D, ATG16L1, PER2, ENSG00000283635, CAPN10, CAPN10-DT, ING5, RBCK1, FAM110A, PSMF1, AL110114.1, ZNF343, ENSG00000256566, PCED1A, VPS16, UBOX5, FASTKD5, GPCPD1, SHLD1, TRMT6,
MCM8, ENSG00000286235, CRLS1, MCM8-AS1, SNRPB2, AL034428.1, APMAP, AL035661.2, HM13-AS1, RNA5SP481, KIF3B, ENSG00000287850, ASXL1, UQCC1, SCAND1, AL035420.1, NORAD, TGIF2, DLGAP4-AS1, RAB5IF, MANBAL, PPP1R16B, TTPAL, SERINC3, PIGT,
DDX27, ADNP, DPM1, MOCS3, RTF2, MTG2, ENSG00000289537, AL357033.3, STMN3, RTEL1-TNFRSF6B, RTEL1, ARFRP1, ZGPAT, ENSG00000273154, MRPL39, ATP5PF, GABPA, LTN1, CCT8, GRIK1-AS3, AP001432.1, WDR4, PDXK, TRAPPC10, MCM3AP,
YBEY, HIRA, MRPL40, TXNRD2, TRMT2A, RANBP1, PPIL2, PPM1F, ENSG00000224086, TFIP11, TFIP11-DT, Z99774.1, MIATNB, ENSG00000275942, ENSG00000276991, AP1B1, ENSG00000290778, THOC5, SF3A1, CCDC157, SFI1, PISD, DEPDC5, EIF3D, GGA1,
ANKRD54, EIF3L, TOMM22, ENSG00000228274, RPS19BP1, EP300, MIR1281, PRR5, TRMU, SYCE3, TRNT1, LOC124906209, JAGN1, EMC3, ENSG00000291224, FANCD2, ENSG00000291078, ATG7, CMC1, AZI2, ZCWPW2, ENSG00000283563, RPSA, SNRK, ENSG00000186448,
ENSG00000233509, CCDC51, TMA7, ARIH2, ARIH2OS, CCDC71, APEH, MIR5787, GNAI2, GLYCTK, RFT1, DCP1A, ARF4, ENSG00000272146, ATXN7, SUCLG2, SHQ1, CGGBP1, ZBTB11, ZBTB11-AS1, ARHGAP31-AS1, POLQ, RUVBL1, RPN1, RAB7A,
COPG1, TOPBP1, ENSG00000291042, COPB2, COPB2-DT, SERP1, EIF2A, AC092944.1, MYNN, RPL22L1, EIF2B5, ENSG00000272721, ALG3, EEF1AKMT4, EEF1AKMT4-ECE2, MAGEF1, LOC107986163, MAP3K13, EIF4A2, AC112907.3, OPA1, EEF1A1P23, LSG1, LOC124909475, TFRC,
SENP5, ENSG00000289446, AC128709.1, PIGG, ZNF721, RNF4, RGS12, SH3TC1, ACOX3, TRMT44, BOD1L1, MIR5091, CCDC149, UGDH, SLC30A9, CENPC, YTHDC1, CXCL8, MTHFD2L, AC093677.2, G3BP2, NUP54, ENSG00000286074, CCNG2, SEC31A,
HELQ, MRPS18C, HERC5, LAMTOR3, UBE2D3, GSTCD, INTS12, GAR1, GAR1-DT, ZGRF1, LARP7, SCLT1, C4orf33, ELF2, RPS3A, PPID, SPCS3, SPCS3-AS1, ENSG00000289149, WWC2, WWC2-AS2, CYP4V2, FLJ38576, ENSG00000248925, PDCD6,
PDCD6-AHRR, BRD9, TRIP13, ENSG00000188002, SDHAP3, MED10, ENSG00000287031, NUP155, PIK3R1, CCDC125, ANKRD31, POC5, RASA1, TMEM161B, TMEM161B-DT, LUCAT1, SLC25A46, APC, SRFBP1, PHAX, RAPGEF6, GDF9, UQCRQ, CDKL3, DDX46,
ETF1, ENSG00000289155, PAIP2, SRA1, TMCO6, WDR55, DIAPH1, ENSG00000228737, ARAP3, DELE1, PCDH12, NR3C1, MFAP3, FAM114A2, UBLCP1, ENSG00000288764, MIR3142HG, RARS1, CREBRF, CPEB4, NOP16, HIGD2A, FAF2, LMAN2, RGS14,
TRIM41, MIR4638, ENSG00000271361, ENSG00000288612, AL031123.5, BLOC1S5, BLOC1S5-TXNDC5, SLC35B3, ENSG00000285219, NOL7, ENSG00000261071, FAM8A1, ENSG00000286885, HMGN4, H2BC12, ZNF184, AL021918.5, ZNF165, ZSCAN16, ZKSCAN8, ZKSCAN4, PPP1R11, LINC02569, SKIC2, NELFE,
RGL2, ENSG00000289100, MIR3934, DEF6, UBR2, RPL7L1, CUL7, TRAM2, TRAM2-AS1, KHDC1, KHDC1-AS1, ENSG00000243501, CDC50A, TMEM30A-DT, ORC3, RARS2, MDN1, MAP3K7, UFL1, ENSG00000233797, COQ3, CCNC, ATG5, SNX3, ENSG00000286562,
WASF1, CDC40, HDDC2, ECHDC1, SGK1, BCLAF1, LOC124901408, CITED2, VTA1, NMBR, HIVEP2, PPIL4, MTRF1L, TFB1M, WDR27, C6orf120, ENSG00000285733, ERMARD, DYNLT2, PSMB1, DNAAF5, PRKAR1B, PSMG3-AS1, ACTB, ENSG00000235944,
ENSG00000291099, ENSG00000290835, AVL9, YAE1-DT, YAE1, ENSG00000188185, POLM, HUS1, ENSG00000289015, RFC2, ENSG00000242073, POM121C, STYXL1, MDH2, PTPN12, PEX1, RBM48, PDAP1, BUD31, ZBED8L, ZKSCAN1, MCM7, SRRT, MUC12-AS1, TRIM56,
ENSG00000228393, SYPL1, CBLL1, CBLL1-AS1, AC083862.3, MTPN, ZNF398, ZNF425, RN7SL521P, NOS3, CHPF2, AGPAT5, ENSG00000249898, MSRA, ENSG00000260093, AC034111.2, MTMR9, AF131216.4, PCM1, POLR3D, DPYSL2, TRIM35, PTK2B, EXTL3, EXTL3-AS1,
LEPROTL1, ENSG00000289334, PPP2CB, BRF2, BAG4, LSM1, GOLGA7, UBXN2B, MYBL1, PEX2, ENSG00000288756, NBN, DPY19L4, ENSG00000202360, EIF3H, UTP23, SLC45A4, JRK, ZNF696, ENSG00000272172, RPL8, MIR6850, SMARCA2, RFX3, ENSG00000232104,
ENSG00000288963, CDC37L1, CDC37L1-DT, JAK2, PLGRKT, GLDC, SAXO1, RRAGA, UNC13B, CREB3, TLN1, MIR6853, GBA2, RGP1, MELK, EXOSC3, DCAF10, RNA5SP283, LINC01410, AL512625.3, NAA35, TUT7, SECISBP2, SPTLC1, AOPEP,
AL157936.1, TBC1D2, PTBP3, KIAA1958, ENSG00000230185, PHF19, ARPC5L, ENSG00000289285, GOLGA1, LRSAM1, RPL12, NIBAN2, STXBP1, SPOUT1, LRRC8A, KYAT1, GPR107, ENSG00000289226, FUBP3, TTF1, REXO4, RNU6ATAC, SEC16A, C9orf163, TOR4A,
EXD3, NOXA1, GEMIN8, MED14, ENSG00000234636, CSTF2, SLC25A53, NKAP, ENSG00000282933, APLN, HCFC1, DNASE1L1, TAFAZZIN, UBE2J2, ACAP3, PUSL1, CCNL2, MRPL20-AS1, CDK11B, FO704657.1, CDK11A, ENSG00000227775, LOC124903824, ENSG00000238164, ACOT7,
ENSG00000270330, DFFA, PRDM2, ENSG00000224459, CROCCP3, RCC2, ENSG00000290096, ENSG00000158747, MICOS10, MICOS10-DT, ENSG00000270136, RPL11, ELOA, LYPLA2, ENSG00000284657, RSRP1, AL031432.3, PIGV, GPN2, RPA2, EYA3, PHACTR4, AL360012.1, RNU11, YTHDF2,
ENSG00000289291, SRSF4, S100PBP, YARS1, TFAP2E-AS1, CLSPN, AGO3, MEAF6, NDUFS5, MACF1, MED8, SZT2, IPO13, ENSG00000288573, LOC107984948, DMAP1, TOE1, MUTYH, LRRC41, UQCRH, NSUN4, CDKN2C, FAF1, TTC39A, CC2D1B,
AL513218.2, ORC1, PRPF38A, SCP2, CPT2, CZIB, CZIB-DT, MAGOH, MAGOH-DT, ENSG00000290013, USP1, SERBP1, CRYZ, TYW3, RPF1, SPATA1, GNG5, C1orf52, GTF2B, SLC30A7, PSRC1, AL450468.2, HIPK1, HIPK1-AS1, NRAS,
SIKE1, WDR3, GDAP2, PHGDH, ZNF697, LIX1L-AS1, RBM8A, ENSG00000280778, ENSG00000289565, OTUD7B, VPS45, ENSG00000285184, APH1A, PRPF3, CDC42SE1, MLLT11, PSMD4, PSMB4, UBAP2L, LTAP1, HAX1, UBE2Q1, AL451085.1, PYGO2, ENSG00000271380,
SHC1, DPM3, TRIM46, KRTCAP2, KHDC4, LMNA, ENSG00000290105, USF1, ENSG00000289121, NDUFS2, MIR5187, DUSP12, ALDH9A1, ENSG00000215838, POGK, GORAB, GORAB-AS1, DARS2, CENPL, ZBTB37, GAS5, FAM20B, AXDND1, RGL1, RO60,
UCHL5, DDX59, DDX59-AS1, RABIF, MDM4, RBBP5, ELK4, CD46, PLXNA2, UTP25, LINC00467, ENSG00000287033, TAF1A, TAF1A-AS1, MIA3, BROX, AIDA, NVL, PYCR2, ENSG00000255835, SDE2, ENSG00000289341, LOC124904530, IBA57, TRIM11,
AL139288.1, URB2, TAF5L, GNPAT, FSAF1, LINC01132, TOMM20, HEATR1, COX20, BX323046.2, TFB2M, CNST, ZNF670-ZNF695, ZNF670, ZNF496, ZNF496-DT, ENSG00000289728, ENSG00000232807, ENSG00000289934, CDC123, NUDT5, DNAJC1, ENKUR, PDSS1, SELENOOLP,
ENSG00000279212, MASTL, YME1L1, WAC, ENSG00000254635, ENSG00000237797, BMS1, CSGALNACT2, CSGALNACT2-DT, ZNF487, ZNF22-AS1, ZNF22, TIMM23B-AGAP6, TIMM23B, PARG, TFAM, HERC4, DDX50, DDX21, BMS1P4-AGAP5, GLUD1P3, BMS1P4, ENSG00000290737, POLR3A, GHITM,
PAWRP1, ZNF518A, AC021037.1, RRP12, AL355490.2, CHUK, ENSG00000227492, BLOC1S2, MRPL43, TWNK, SFXN3, KAZALD1-DT, ENSG00000288844, BTRC, FBXW4, AC010789.2, NOLC1, ELOVL3, ENSG00000166272, BORCS7, ENSG00000270316, AL358790.1, GSTO1, ITPRIP, SHOC2,
BBIP1, ABLIM1, FAM204A, LINC00867, EIF3A, ENSG00000289126, WDR11, WDR11-DT, BET1L, RIC8A, SIGIRR, LOC124906938, RPLP2, SLC67A1, CARS1, AC108448.3, ZNF195, RRM1, ARFIP2, TIMM10B, ENSG00000283977, TMEM9B, ENSG00000254860, TMEM41B, ZNF143,
ZNF143-AS1, SBF2-AS1, SBF2, ZBED5, ZBED5-AS1, SAAL1, ENSG00000255254, SPTY2D1, ZDHHC13, PRMT3, LIN7C, BDNF-AS, TTC17, AC087276.2, CSTPP1, NR1H3, ACP2, SLC39A13, SLC39A13-AS1, PSMC3, CELF1, NUP160, TIMM10, ENSG00000254601, ENSG00000255139,
MRPL16, TMEM138, CYB561A3, FADS1, FADS2, FTH1, ENSG00000279491, WDR74, OTUB1, PPP1R14B, PPP1R14B-AS1, PRDX5, TRMT112, BATF2, ARL2, ARL2-SNX15, ZNHIT2, AP003068.3, ENSG00000278952, CDC42EP2, SIPA1, CFL1, EFEMP2, FIBP, SF3B2,
PACS1, AP006287.2, KDM2A, AIP, AP007216.2, FADD, NUMA1, LRRC51, LRTOMT, ARAP1, P2RY6, C2CD3, PPME1, RPS3, SNORD15A, SERPINH1, PRCP, DDIAS, CCDC83, ENSG00000279742, EED, ENSG00000288809, HIKESHI, CTSC, LOC101929174,
CHORDC1, ENSG00000280367, TAF1D, BKGD, ENSG00000284057, FUT4, CWC15, KDM4D, BIRC2, ENSG00000288833, TMEM123, TMEM123-DT, DCUN1D5, PDGFD, NPAT, ATM, ZC3H12C, FXYD2, MPZL3, ATP5MG, AP001267.1, ENSG00000285827, KMT2A, ARCN1, DDX6,
AP004609.3, DPAGT1, ENSG00000289124, GRAMD1B, MSANTD2, MSANTD2-AS1, CCDC15, CCDC15-DT, NINJ2-AS1, ADIPOR2, CACNA2D4, TIGAR, FERRY3, RAD51AP1, TAPBPL, CD27-AS1, ZNF384, ENSG00000289303, LOC105369728, ENSG00000291107, STYK1, RECQL, GOLT1B, AC087239.1, ENSG00000289928,
INTS13, FGFR1OP2, FAR2, IPO8, AC012673.1, ENSG00000257718, AC090630.1, KANSL2, DDX23, KMT2D, MCRS1, ATF1, TFCP2, DAZAP2, TAMALIN, EIF4B, CSAD, ZNF740, MYG1, MYG1-AS1, PCBP2, BLOC1S1, ENSG00000258311, DNAJC14, TMEM198B,
PYM1, IKZF4, AC034102.6, SMARCC2, AC073896.4, RNF41, NABP2, AC026120.3, STAT6, R3HDM2, R3HDM2-DT, CTDSP2, ENSG00000243024, GNS, LLPH, LLPH-DT, MDM2, BEST3, PTPRB, ATXN7L3B, AC025257.1, PHLDA1, ENSG00000257839, BBS10, OSBPL8,
ENSG00000257526, DUSP6, UBE2N, CRADD, METAP2, ELK3, NEDD1, LINC02453, ALDH1L2, WASHC4, TCP11L2, RIC8B, ENSG00000257545, PRDM4, SART3, USP30, TCHP, PPP1CC, RPL6, PTPN11, DDX54, RITA1, SUDS3, LOC124903031, GCN1,
POP5, MLEC, ENSG00000279001, RHOF, PSMD9, ENSG00000256950, AC069503.4, DIABLO, RSRC2, KNTC1, DENR, OGFOD2, ABCB9, ENSG00000256028, CDK2AP1, PUS1, ENSG00000255992, FBRSL1, PGAM5, ANKLE2, CHFR, ENSG00000236617, MPHOSPH8, LINC00327, PARP4,
RPL21, ENSG00000234772, ENSG00000275294, ENSG00000186184, EXOSC8, ELF1, ZC3H13, CPB2-AS1, ITM2B, CAB39L, SETDB2, WDFY2, VPS36, ENSG00000250299, ENSG00000273784, SUGT1, SUGT1-DT, DIS3, PIBF1, TBC1D4, CLN5, ENSG00000283208, ENSG00000225579, NDFIP2, NDFIP2-AS1,
UGGT2, ENSG00000203441, GGACT, ING1, TUBGCP3, PCID2, CUL4A, TEP1, SUPT16H, LOC107984643, CHD8, PSMB5, ACIN1, C14orf119, BCL2L2, NRL, TM9SF1, ENSG00000288820, GMPR2, NEDD8, NEDD8-MDP1, RABGGTA, AL096870.6, AL096870.8, LTB4R,
HECTD1, EAPP, BAZ1A-AS1, SEC23A, SEC23A-AS1, PNN, PNN-AS1, ENSG00000214900, DMAC2L, TMX1, GCH1, SOCS4, WDHD1, PELI2, PRKCH, CHURC1-FNTB, CHURC1, PIGH, ACTN1, DCAF5, COX16, DCAF4, PSEN1, EIF2B2, IFT43,
GPATCH2L, AC016526.4, ANGEL1, IRF2BPL, AC007686.3, ALKBH1, SLIRP, ENSG00000284959, AL136040.2, GTF2A1, GTF2A1-AS1, PSMC1, PAPOLA, ENSG00000260806, DYNC1H1, RCOR1, LOC124903398, TEX22, FAN1, EMC7, PGBD4, EMC4, DPH6, DPH6-DT, TSLIG3B,
SPTBN5, LOC105370792, TMEM87A, GANC, UBR1, MAPDA, LCMT2, MFAP1, GALK2, DTWD1, FAM227B, GABPB1, ENSG00000244879, GABPB1-IT1, ENSG00000259632, ATOSA, ENSG00000287500, RSL24D1, PIGB, PIGBOS1, NEDD4, BNIP2, ENSG00000259238, TLN2, AC007950.2,
PPIB, TRIP4, DPP8, SLC24A1, INTS14, SNAPC5, MIR4512, AAGAB, IQCH, FEM1B, ENSG00000260657, KIF23, KIF23-AS1, HEXA, HEXA-AS1, ENSG00000260729, ARIH1, ENSG00000261423, MAN2C1, ENSG00000260274, LOC101929408, AC104758.2, ZFAND6, TLNRD1, EFL1,
SAXO2, RAMAC, C15orf40, ENSG00000288850, TM6SF1, GDPGP1, CIB1, ENSG00000284626, NGRN, ENSG00000275674, FES, VPS33B, VPS33B-DT, AC068831.6, ENSG00000284946, MEF2A, SELENOS, SNRPA1, SNRPA1-DT, MPG, LUC7L, JMJD8, ANTKMT, ECI1, LOC101929566,
PAQR4, ZNF174, ZSCAN32, NLRC3, RSL1D1, ENSG00000263307, GSPT1, CCP110, KNOP1, IQCK, REXO5, COG7, LOC124903667, PALB2, DCTN5, ZKSCAN2, ZKSCAN2-DT, XPO6, RABEP2, MAZ, YPEL3, YPEL3-DT, ZNF629, SETD1A, AC135048.3,
STX4, KAT8, AC135050.5, AC026471.1, LONP2, N4BP1, ENSG00000289119, RBL2, USB1, ZNF319, GINS3, AC009118.2, RIPOR1, GFOD2, EDC4, AC020978.4, SLC7A6OS, PRMT7, PDF, NQO1, NQO1-DT, ZFHX3-AS1, LINC01572, MLKL, ADAT1,
DYNLRB2, ENSG00000259867, CMC2, CENPN, ENSG00000286221, ZDHHC7, GSE1, COX4I1, EMC8, MAP1LC3B, RNF166, ZNF778, ZNF778-DT, RPL13, ENSG00000200084, CHMP1A, SPATA33, CDK10, LINC02166, MC1R, AC144836.1, CRK, INPP5K, PITPNA-AS1, MIR22HG,
MYBBP1A, CHRNE, ZFP3, ZFP3-DT, ZNF232-AS1, ZNF232, ZNF594, ZNF594-DT, DERL2, MIS12, MED31, C17orf100, BACC1, EIF5A, GPS2, ZBTB4, ENSG00000181222, ENSG00000288929, CHD3, MIR4521, SCO1, ADPRM, DRG2, AKAP10, USP22,
DHRS7B, TMEM11, TMEM11-DT, MAP2K3, TNFAIP1, IFT20, SUPT6H, SDF2, SSH2, EFCAB5, NF1, MIR4733HG, MIR4733, CCT6B, ZNF830, AC243585.2, LOC101929494, PIP4K2B, CWC25, MIR4727, STARD3, ERBB2, PGAP3, WIPF2, EIF1,
NKIRAS2, DNAJC7, HSD17B1-AS1, MLX, G6PC3, HROB, CCDC43, ENSG00000279879, DBF4B, EFTUD2, DNAAF19, NMT1, DCAKD, SP6, SP2, ENSG00000264920, CDK5RAP3, ATP5MC1, FAM117A, KAT7, PPP1R9B, MRPL27, EME1, SPATA20, AC005920.1,
AC005920.3, MBTD1, UTP18, AC015813.1, SRSF1, ENSG00000266086, ENSG00000279069, MTMR4, ENSG00000289147, SMG8, TACO1, STRADA, SMARCD2, PRR29, ARHGAP27P1-BPTFP1-KPNA2P3, MIR6080, PSMD12, ARSG, PRKAR1A, SLC39A11, VCF1, MTNAP1, RAB37, NT5C, ENSG00000279035,
GRB2, ERLN, RECQL5, SAP30BP, AC087289.5, MRPL38, MCRIP1, ANAPC11, ALYREF, LRRC45, CENPX, CCDC57, CYBC1, AC132938.6, WDR45B, ENSG00000279613, ANKRD12, NDUFV2-AS1, RIOK3, RNF125, ENSG00000263917, MAPRE2, ZNF24, INO80C, ENSG00000267140,
ENSG00000289891, HAUS1, ENSG00000267764, MBD1, CXXC1, MBD2, POLI, ENSG00000277324, TXNL1, ATP8B1-AS1, AC090409.1, VPS4B, SERPINB8, LOC105372165, AC015819.2, PTGR3, TPGS1, PTBP1, MIDN, CIRBP, C19orf25, ABHD17A, AP3D1, TIMM13, SGTA,
TJP3, MRPL54, UBXN6, TIPE1, SAFB2, SAFB, RPL36, HSD11B1L, MICOS13, RFX2-AS1, CLPP, AC011491.3, GTF2F1, ENSG00000214347, MIR6790, TRIP10, GPR108, ZNF557, MBD3L3, ARHGEF18, XAB2, PET100, ENSG00000268400, ELAVL1, ZNF266,
ENSG00000287275, UBL5, EIF3G, DNMT1, ILF3, ILF3-DT, MIR4748, YIPF2, TIMM29, ENSG00000267174, ZNF700, ENSG00000267179, DHPS, ENSG00000285589, RAD23A, TRMT1, CHERP, AC008764.6, TMEM38A, SMIM7, ENSG00000268790, USE1, BABAM1, ENSG00000269307, NIBAN3,
PIK3R2, ENSG00000268173, SUGP2, ARMC6, LINC00662, LINC02987, POP4, ZNF599, FXYD5, TMEM147, TMEM147-AS1, LIN37, PROSER3, ZFP14, ZNF850, ZNF850-DT, ZNF383, ZNF570, ZNF569, PSMD8, EIF3K, PSMC4, PLD3, C19orf47, AC243960.3,
ENSG00000289298, ZNF230, ZNF230-DT, ZNF225-AS1, ZNF225, TOMM40, ENSG00000267282, CLASRP, GEMIN7, ERCC1, OPA3, DMWD, SYMPK, SLC1A5, NOP53, CARD8-AS1, PIH1D1, PRR12, RRAS, TBC1D17, AKT1S1, JOSD2, CTU1, PPP2R1A, ZNF160
